Organism: Mus musculus
Source: singleCellBase
Tissue: Heart

Markers, PMID 29346760 (3):
Ccr1, Csf3r, S100a9

Markers, PMID 29545365 (4):
- Camp (cathelicidin antimicrobial peptide)
- Ngp (neutrophilic granule protein)
- S100a8 (S100 calcium binding protein A8 (calgranulin A))
- S100a9 (S100 calcium binding protein A9 (calgranulin B))

Markers, PMID 31723062 (37):
4933406I18Rik, Neat1, Nfia, Pik3r1, Acsl1, Dbi, Fam13a, Fry, Pnpla3, Cfd, Chpt1, Lipe, Acacb, G0s2, Ca3, Ppara, Pcx, Adipor2, Negr1, Acaca, Efna5, Ifi27, Cdo1, Gphn, Erbb4,
Gm26917, Immp2l, Plin1, Ghr, Pde3b, Ebf1, Acss3, Fabp4, Cidec, Nrg4, Acvr1c, Plcb1

Markers, PMID 31723062 (37):
4933406I18Rik, Acaca, Acacb, Acsl1, Acss3, Acvr1c, Adipor2, Ca3, Cdo1, Cfd, Chpt1, Cidec, Dbi, Ebf1, Efna5, Erbb4, Fabp4, Fam13a, Fry, G0s2, Ghr, Gm26917, Gphn, Ifi27, Immp2l,
Lipe, Neat1, Negr1, Nfia, Nrg4, Pcx, Pde3b, Pik3r1, Plcb1, Plin1, Pnpla3, Ppara

Markers, PMID 31988506 (2):
- Csf3r (colony stimulating factor 3 receptor)
- S100a9 (S100 calcium binding protein A9 (calgranulin B))

Markers, PMID 32130914 (2):
S100a9, S100a8

Cell type: Granulocytes, Heart
Papers: Single-Cell Transcriptional Profiling Reveals Cellular Diversity and Intercommunication in the Mouse Heart | Single-Cell RNA-Seq Reveals the Transcriptional Landscape and Heterogeneity of Aortic Macrophages in Murine Atherosclerosis | Transcriptional heterogeneity of fibroblasts is a hallmark of the aging heart | Pro-efferocytic nanoparticles are specifically taken up by lesional macrophages and prevent atherosclerosis | Dynamic Interstitial Cell Responseduring Myocardial Infarction PredictsResilience to Rupture in Genetically Diverse Mouse
